lethal congenital contracture syndrome 11
Homo sapiens, Rat Genome Database disease ontology annotations

A lethal congenital contracture syndrome characterized by multiple flexion and extension joint contractures resulting from reduced or absent fetal movements that has material basis in homozygous or compound heterozygous mutation in the GLDN gene on chromosome 15q21.

Identifier: DOID:0061267
Synonyms: LCCS11; lethal congenital contracture arthrogryposis-11
Parent terms: is a lethal congenital contracture syndrome
Evidence codes: IAGP association of genotype and phenotype

Genes annotated directly (1):
- GLDN (gliomedin): IAGP from ClinVar; IAGP from OMIM; IAGP from ClinVar PMID:25741868; 2 more
